# MP:0004771 increased anti-single stranded DNA antibody level

Organism: Mus musculus
Source: Enrichr library MGI Mammalian Phenotype 2017
Set type: genes associated with a phenotype

Genes (16):
- Fas (Fas cell surface death receptor)
- Ro60 (Ro60, Y RNA binding protein)
- Cdkn1a (cyclin dependent kinase inhibitor 1A)
- HLA-DQB1
- Cyp19a1 (cytochrome P450, family 19, subfamily a, polypeptide 1)
- Siae (sialic acid acetylesterase)
- Ikzf3 (IKAROS family zinc finger 3)
- Cd276 (CD276 antigen)
- C4a (complement C4A)
- Was (Wiskott-Aldrich syndrome)
- Il6st (interleukin 6 signal transducer)
- Scarf1 (scavenger receptor class F, member 1)
- Cd72 (CD72 antigen)
- Gadd45a (growth arrest and DNA-damage-inducible 45 alpha)
- Cd79a (CD79A antigen (immunoglobulin-associated alpha))
- Thbs1 (thrombospondin 1)
